Organism: Rattus norvegicus
Source: miEAA, miRBase Seed family mature

microRNAs (1):
- rno-miR-92a-2-5p

microRNA set: GGUGGGG
